Gene set: Uveal_melanoma_cell
Species: Homo sapiens
Database: Enrichr library Jensen TISSUES
Set type: genes or proteins expressed in a tissue or cell type
Resource: http://tissues.jensenlab.org/

Genes (9):
- ANXA2R (annexin A2 receptor)
- GNA11 (G protein subunit alpha 11)
- GNAQ (G protein subunit alpha q)
- MET (MET proto-oncogene, receptor tyrosine kinase)
- OCM (oncomodulin)
- PALM2AKAP2 (PALM2 and AKAP2 fusion)
- PRNT (prion locus lncRNA, testis expressed)
- PTP4A3 (protein tyrosine phosphatase 4A3)
- RASEF (RAS and EF-hand domain containing)
